Organism: Canis lupus familiaris
Source: Gene Ontology annotations
Aspect: biological process
Evidence codes: IBA biological aspect of ancestor; IEA electronic annotation

Genes annotated directly (3):
- ALKBH1 (alkB homolog 1, histone H2A dioxygenase): involved in, IBA; IEA
- ALKBH7 (alkB homolog 7): involved in, IEA
- JMJD6 (jumonji domain containing 6, arginine demethylase and lysine hydroxylase): involved in, IEA

GO term: oxidative RNA demethylation
The removal of the methyl group from one or more nucleotides within an RNA molecule involving oxidation (i.e. electron loss) of one or more atoms.
Identifier: GO:0035513
Parent terms: is a RNA modification; is a oxidative demethylation
